CDX4 (caudal type homeobox 4)
Homo sapiens, ChEA3 tissue library, lymphatic

Content: genes co-expressed with the factor in samples of this tissue

Co-expressed genes (300):
MTCYBP12, OR51V1, RBMY2QP, OR8J2, RBMY2OP, AC011998.2, OR10D4P, RP11-1058G23.1, RP11-341G2.3, RP11-552J9.9, CLUHP1, RP11-443B9.1, RP11-498M14.1, AC004074.4, RP3-364H10.1, GEMIN8P3, B3GALNT2P1, RP11-566H16.1, FABP5P14, AC009480.4, IGKV2-36, RP11-471G13.5, AC009500.2, RP11-33E15.1, RP11-10A2.1,
CCDC34P1, OR6C66P, OR5J1P, GLYCAM1, PNPT1P2, AC006466.5, AC006326.3, MTND6P25, OR2J4P, RP11-448K10.1, HSFY4P, RP11-552J9.1, VN1R64P, RARRES2P9, FXNP1, MTCO1P49, KRTAP23-1, FUNDC2P3, AC007568.1, RP11-100N3.2, RP11-468N14.6, BSPH1, RP11-384D10.1, RP11-12D5.2, OR5M7P,
AC005178.1, CBX1P5, OR6C69P, KB-1582A10.2, FAM90A6P, KRTAP19-9P, MTND6P20, RP11-402P6.6, RP11-154D9.1, RP11-19P22.6, CTD-3051L14.14, RP11-266I3.8, OR6C64P, RP11-955H22.2, RP11-529A4.16, RP11-200A13.1, OR5AC1, RP4-552O12.1, KRTAP20-3, OR52E3P, PABPC1P6, RP11-386D6.3, RP11-468N14.12, AC139712.1, AF196972.10,
OR2N1P, RP11-62L10.1, GNG10P1, RABEPKP1, RP11-397K18.1, OR5I1, RP11-280K24.6, FRG2FP, RP11-338I24.1, MKNK2P1, IGHVIII-26-1, RP11-170L3.6, CTD-2026D23.1, NDUFB2P1, CTB-31C7.3, PLCE1P1, RP11-366M4.18, OR5M4P, RP11-215C7.3, OR7A11P, XXBAC-BPG13B8.11, AC023347.2, ATP6V0E1P4, COTL1P2, VN1R68P,
RPS26P30, FRG2HP, MTCO3P7, RP11-358N4.6, ZCCHC13, KRTAP19-4, RPL5P21, LARP7P4, AC104306.4, AC019185.3, OR4A9P, KRTAP19-6, RP11-863N1.4, PDCL2P1, SEPTIN14P1, RP11-294C11.8, RP11-756P10.7, RP11-485B17.3, AC171558.1, AC079395.1, ELL2P4, FTLP19, RP11-747I9.1, CYP4A44P, SDR42E1P2,
AC002523.1, RP13-278H16.2, RP4-775C13.3, RP1-90J4.3, OR5D15P, CTC-457E21.4, RP11-464I4.1, AC013467.1, RP11-360A9.3, HMGN2P26, RP11-404J24.1, ARAFP1, OR7E116P, RP11-385N17.3, MTATP6P31, AC009237.4, KRTAP22-2, RP11-167P22.5, MRPS33P3, RP11-541G7.4, OR51A3P, SIGLEC30P, OR5H5P, RP11-864G5.7, EIF4EBP2P3,
IGHV3-50, LACTBL1, RP5-1068H6.1, UBL5P3, MTND5P21, PUDPP3, MRM3P1, RP1-37N7.6, RP5-1108M17.5, CXCL1P1, RP11-16P20.2, SOCS5P1, SPANXN4, RP11-78E6.1, MRPL32P1, RP11-485B17.5, OR51P1P, OR4A7P, RNF138P2, RP11-148O7.2, PRYP2, AC103563.6, RP11-323K10.1, ISCA1P3, OR2U1P,
MTND2P39, CTD-3216D2.4, RP11-744J10.2, COX6B1P7, DEFB115, OR4A50P, LSM6P2, AC037482.2, RP11-44K6.5, AC000111.4, RP11-467N20.7, OR7D1P, CTB-83J4.3, OR5BL1P, AC011225.1, PRAMEF29P, RP11-361A23.2, RP11-325K19.6, RP11-15J23.1, OR8U8, RP11-1217F2.21, TOMM22P6, RP11-745K9.2, VN1R71P, VN1R70P,
KRTAP9-12P, KRTAP19-2, RP11-468N14.11, RP11-79M21.3, OR6C70, OR6C65, HSPE1P24, REG1CP, ACTR6P1, OR5M3, CH17-223I5.10, RP11-56P9.4, AC006133.7, OR4A48P, RP11-710N8.3, SSX14P, RP11-102D18.1, HMGN1P9, PYY3, OR5V1, MTND6P16, RP11-776A13.2, DUTP4, RP11-286H14.1, CTD-2132H18.3,
OR52Z1, DEFB114, BSNDP4, OR14J1, OR4A1P, RP11-89M20.1, RP11-182E14.1, OR6C5P, RP1-300I2.3, AC226150.3, OR5J7P, DEFB134, WI2-88277B6.1, RP11-510I6.3, NTF6B, RP1-269O5.3, RP13-60P5.2, RP1-81D8.5, KRTAP9-10P, GPN3P1, OR9S24P, FAM166AP9, OR9M1P, RP11-14J16.1, RP11-366M4.19,
ATG4AP1, CTD-2535P7.2, MTND4LP18, TSPY13P, RP11-313I2.8, OR8I1P, RP11-812E19.10, KRTAP4-2, OR4A42P, OR5W1P, AC090625.1, RP11-669M2.2, CTD-2194M22.1, RP11-184C23.1, RARRES2P7, RP4-663N10.2, RP11-683L23.6, RP11-528M18.3, KRTAP9-8, AC090955.5, MAGEA13P, RP11-646E18.3, OR10AF1P, RP11-463J7.1, CDRT15P5,
AP002530.2, RP4-562D20.2, MTND3P24, RP11-45D17.1, RP1-274L7.3, RP11-291O7.1, RP13-526J3.1, RPL18AP17, FRG2MP, OR8K5, MTCO1P44, AC004006.2, RP11-420H19.2, OR9L1P, AF146191.8, KRTAP1-4, OR6C71P, GEMIN2P2, RP11-413E6.2, MRPS36P3, MTCYBP10, AC073464.6, KRTAP21-3, AC010492.4, CH17-223I5.1
